Organism: Mus musculus
Source: Gene Ontology annotations
Aspect: cellular component
Evidence codes: IEA electronic annotation; ISO sequence orthology; ISS sequence or structural similarity

Genes annotated directly (1):
- Serpina5 (serine (or cysteine) peptidase inhibitor, clade A, member 5): part of, ISS; IEA; ISO

GO term: protein C inhibitor-coagulation factor Xa complex
A heterodimeric protein complex that contains protein C inhibitor (SERPINA5) and coagulation factor Xa (F10); formation of the complex inhibits the serine protease activity of coagulation factor Xa.
Identifier: GO:0097182
Synonyms: PCI-coagulation factor Xa complex; plasma serine protease inhibitor-coagulation factor Xa complex; serpin A5-coagulation factor Xa complex; SERPINA5-coagulation factor Xa complex
Parent terms: is a serine protease inhibitor complex
